Set: hsa-miR-211
Species: Homo sapiens
Database: Harmonizome dataset TargetScan Predicted Nonconserved microRNA Targets
Link: http://www.targetscan.org/cgi-bin/targetscan/vert_70/targetscan.cgi?mirg=hsa-miR-211
Set type: microRNA
Association: target gene-microRNA associations predicted using nonconserved miRNA seed sequences
Measurement: association by computational motif search

Genes (501):
PRAMEF8, TMEM64, SLC4A1AP, EVC2, BORA, MCOLN1, DHX38, RAB13, NAPG, DECR1, BIRC2, USP28, ERC2, MAPK9, PDCD6, TRIM66, DUSP16, AEBP2, POFUT3, GTF3C1, GSTM3, ACAT1, SEMA6A, COX5A, VN1R1,
SPCS3, CMBL, SPOP, ADCY1, ADGRE3, MYH15, CCDC144A, YPEL4, CSF2RB, RASL10A, LTAP1, DRAP1, HAS2, IL7R, DRC4, SNAP47, DNAAF19, CCDC40, FBXO22, RASSF8, ZCCHC10, TLX2, SOX4, P2RX1, THPO,
RASSF10, TMEM236, LIG3, IMMP2L, POLK, HNRNPUL1, RGS7BP, PJA1, PRAMEF12, VSNL1, CHD7, STARD13, ENTHD1, RIOK1, LRIT2, UEVLD, LPIN3, ANGPTL1, SLC37A3, TMEM87A, TRMT11, MRPS34, SEC11C, AQP11, EYS,
CHCT1, FAM3B, CCDC25, GPR52, ZP4, TMEM237, ASPH, SUSD5, USP14, SLITRK1, ASRGL1, SFMBT2, PRKRA, GXYLT2, PERP, AASDHPPT, ST8SIA3, CDADC1, SAE1, DYNC2H1, ADORA2A, IL11, DR1, NFATC1, WDR76,
POLH, EGR1, LYRM2, DUSP14, PDHX, HINT2, PLD6, CEACAM6, KCNK6, GRAP2, FGD5, CLTC, PTPRR, SACK1F, UNG, NOP10, BRWD1, SELL, NKAPD1, PCDH7, KIF20A, SERINC3, SOX14, USP27X, ZSCAN22,
GPN1, LRP6, B3GNT5, BNC2, PRICKLE2, CD200, TENT5A, ERV3-1, MTHFD1L, CENPL, TMEM213, BPY2, MYCT1, DTNA, PHOX2B, KLF11, SYT6, GANAB, SLC16A7, PAM, RPL17-C18orf32, TSLIG1, GABRG2, CD8B, EIF2AK3,
KCNJ5-AS1, SELENOT, CCNI2, C18orf32, PSMC6, LOC391003, FTSJ3, CD226, CYBB, TRERF1, SLC25A24, ACBD7, PRAMEF19, ZNF764, FOXA1, SORCS3, BPY2C, DDX3Y, BPY2B, GGT7, TXNIP, SLC35E2A, FABP4, CASTOR3P, TRAF1,
ELMOD1, CCDC9B, ZNF648, LILRB2, CDC23, RASSF4, ACSM2B, ZCCHC9, SLC11A2, IL1RAP, B4GALNT2, PLA2G12B, ZNF274, PTP4A1, MAML3, TMCO4, AUP1, GDF6, ANKRD33B, FAM222B, ATP2B4, CXCR4, PRSS38, PHKB, VASP,
CCP110, MAP1LC3B2, SLC17A5, TEDDM1, UBA2, YIPF4, MICAL3, TMEM156, EXOSC9, ESCO2, EMP1, STEAP4, ZNF792, WDR41, GALR1, MRPL22, FOXL2NB, SMIM7, TMEM170A, GAL3ST3, TMEM218, MUC4, CYP27A1, GYG2, ZNF689,
ABCB11, FAM217B, CDK1, RHBDL2, ADRA1A, LRIT3, HLTF, MAGEB4, VCF1, JPH3, DEPP1, JRKL, SNRPB2, RNF20, ZSWIM3, COL6A6, FAN1, ATP6V1C1, ATP10B, ACSM2A, PLA2G12A, TRIM48, TP63, ACSL4, SRRD,
HDHD2, GBP3, RPL36A, CBFA2T3, OLFM3, ANO6, ANO5, ADGRL4, ELAPOR2, MMP16, TRIM38, CHRM2, ZNF691, GDF9, TM9SF4, DNMBP, EPB41L4A, AFM, MS4A6A, INTS2, PRKCH, IL33R, PPIL4, TLR6, KMT5B,
PPM1E, CNOT1, NEMP2, IL1B, EDEM1, LSMEM1, ATP11C, ILDR2, DUSP19, MPI, TXNRD1, FARP1, ARHGAP30, C2orf68, AKAIN1, CD300LF, LRRC57, RSPO3, DIXDC1, AFG1L, XKR9, PTX3, SIRPB1, AHNAK, ZBED8L,
SHE, MYF6, NIPAL4, ADCY2, CAVIN2, FNDC9, BEAN1, TKTL1, TEX15, RNLS, GOLM2, PHACTR1, GOLGA6B, GOLGA6A, GDPD2, RAMP1, IRGQ, EVA1C, GARIN1B, ZNF483, SEMA3E, C1QTNF3, LIN28A, CCR2, MPV17L,
H1-0, CYP20A1, TNFRSF10D, HLCS, SLFN13, SLITRK4, GPR6, PPP1R3A, ARHGEF6, LTBP1, FZD1, DKK2, RNFT2, DNA2, XYLT1, RGS20, RSRC2, CCNA2, SETBP1, GNRHR, STMN3, UFL1, TMEM266, CPSF2, GPD1L,
GJC1, NAA16, PDE4B, KCNA3, ELMO1, CPXM2, TMEM263, ZBTB22, DLX6, WNK3, COL17A1, OPALIN, ZC3HAV1, VPS13C, GABARAPL2, FRY, PUDP, MRPL19, BMP2K, TMEM108, VWA5A, TAF5, LSAMP, ARL11, RD3,
FSHB, STK16, ADGRF5, ATG9A, MED29, FBXW4, ZNF286A, KCTD1, MAPRE2, SLC19A2, BTBD16, CRISP1, UBASH3B, NSMF, FRMD1, ZNF286B, CALHM5, KIAA0319, RETSAT, HTT, DNAJB4, DMRTA2, CTDSPL, UBLCP1, CLU,
STXBP5, SEMG2, HNRNPA1, KDM4C, DHFR2, AHR, LOC728392, MOB1B, ST3GAL3, GINS3, ZDHHC20, TTC39B, SLC36A4, TRARG1, ZNF396, CDC14A, MCL1, CCER1, SP100, JPH2, PSMB9, CLCA2, ZNF180, DEUP1, PTPN3,
IGF2BP2, PIGM, UQCC1, VTA1, SLC8B1, SAGE1, EXOC4, PGGT1B, ARMC8, EPHB1, GTF2H3, EML5, FLRT2, KIAA1755, PRDM8, PROC, OSGIN2, ATP8A2, COL14A1, USP9Y, PEX19, PRELID3B, SLFN5, BPIFC, SPOCK3,
STYK1, ELAC1, HHAT, WDR82, METTL15, DENND4B, A1CF, LACC1, PRELP, GPR83, POLR2K, MPZL2, TMPRSS15, MRPL35, ZKSCAN2, FMO5, NALF2, WDFY2, DUSP3, GPR161, BTBD1, MLH3, SORT1, MOXD1, SKP1,
POMP, COX10, PRAME, GRPEL2, PTGS1, NOX4, CAMK2D, EPHA5, CCRL2, TIE1, GOLGA6D, AHCTF1, TRIM13, EMC8, PAFAH2, PRSS23, PRADC1, RHAG, LCLAT1, DMD, SCN2A, BBS12, TYW3, MOCS2, PRDM1,
PROSER1
